Organism: Nakaseomyces glabratus CBS 138
Source: Gene Ontology annotations
Aspect: biological process
Evidence codes: IEA electronic annotation

Genes annotated directly (1):
- SUV3 (ATP-dependent RNA helicase SUV3): acts upstream of or within, IEA

Further genes annotated to more specific terms (1):
CCA1

GO term: mitochondrial RNA 3'-end processing
Any process involved in forming the mature 3' end of an RNA molecule transcribed from a mitochondrial genome; occurs in the mitochondrion.
Identifier: GO:0000965
Parent terms: is a mitochondrial RNA processing; is a RNA 3'-end processing
Child terms with annotated genes: mitochondrial tRNA 3'-end processing (1)
